# vesicle budding from membrane

Organism: Macaca mulatta
Source: Gene Ontology annotations
Aspect: biological process
Evidence codes: IBA biological aspect of ancestor; IEA electronic annotation

The evagination of a membrane, resulting in formation of a vesicle.

Genes annotated directly (1):
- PICALM (phosphatidylinositol binding clathrin assembly protein): involved in, IEA; IBA

Genes annotated directly: involved in, IEA (4):
ANXA2, AP2M1, CERS2, FNBP1L

Genes annotated directly: involved in, IBA (9):
- A0A1D5QK65
- A0A5F8A6J7
- CHMP4B (charged multivesicular body protein 4B)
- CHMP4C (charged multivesicular body protein 4C)
- CHMP5 (charged multivesicular body protein 5)
- CHMP6 (charged multivesicular body protein 6)
- CHMP7 (charged multivesicular body protein 7)
- LOC703257
- SNAP91 (synaptosome associated protein 91)

Further genes annotated to more specific terms (45):
SEC31B TFG PEF1 GBF1 F7HKL3 DNM3 GOLPH3L RAB1A SEC16A CUL3 SAR1B ARFGAP3 TMED10 SEC13 MX2 SAR1A GOLPH3 DNM2 VAPA SEC24A VAPB A0A5F8AUC0 SNX3 KLHL12 TBC1D20
ARFGAP2 MYO18A TMED9 ARF1 MAPK15 SEC31A SURF4 AP3D1 SEC24C CIDEB SEC23B LRRK2 MX1 SEC23A SEC24B PREB EPHX4 SEC24D MIA3 DNM1

Identifier: GO:0006900
Synonyms: membrane evagination; vesicle biosynthesis; vesicle formation
Parent terms: is a vesicle organization; is a membrane organization; part of vesicle-mediated transport
Child terms with annotated genes: vesicle coat assembly (18); COPI-coated vesicle budding (6); Golgi vesicle budding (7); synaptic vesicle budding (7); intralumenal vesicle formation (1); COPII-coated vesicle budding (28)
